Organism: Homo sapiens
Source: Alliance of Genome Resources disease annotations
Evidence codes: IEA electronic annotation

Associated genes (2):
- BMP4 (bone morphogenetic protein 4): marker via orthology, IEA based on Bmp4 (Rno)
- CX3CL1 (C-X3-C motif chemokine ligand 1): marker via orthology, IEA based on Cx3cl1 (Rno)

Further genes annotated to more specific terms (292):
ACE, ACKR3, ACO2, ACVR1B, ADAMTS1, ADCY10, ADCYAP1, ADNP, ADRB1, ADRB2, AFG3L2, AGER, AHI1, AHR, AIF1, AIFM1, AMIGO3, ANKFY1, ANTXR1, APOA4, APOE, APOH, AQP4, AQP9, ARTN,
ATF2, BAX, BCL2, BDNF, BECN1, BORCS8, C3, CACNA1A, CASK, CAT, CAV1, CAV2, CCL2, CCR5, CD59, CDK2, CDK5, CDK5R1, CDKN1A, CEP290, CFL1, CHI3L1, CHIA, CHIT1, CHN1,
CHP1, CISD2, CLU, COL25A1, COLEC11, COQ4, CRP, CSF1, CSF1R, CSF3, CSNK2B, CTSB, CYP2E1, DGUOK, DNA2, DNM1L, DSCAML1, EDN1, EDNRA, EDNRB, EFEMP1, EP300, EPHX1, EPO, ERCC2,
F5, FDX2, FDXR, FGF14, FGF2, FGFR1, FLT1, FOXL2, FRMD7, FTO, GABRG1, GDAP1, GDNF, GFRA1, GFRA2, GP1BA, GPR143, GSTM1, GSTT1, HGF, HIF1A, HLA-A, HLA-DQB1, HLA-DRB1, HOXA1,
HSPD1, IFT54, IGF1, IGF1R, IGFBP3, IL1R1, IL21, IL32, IL6, IQCB1, ITGB3, JUN, KARS1, KCNJ10, KDR, KIF1C, KIF21A, KLC2, KNSTRN, LHX2, MAFB, MAP2K6, MAPT, MARS2, MCAM,
MCAT, MECR, MFRP, MGME1, MIEF1, MIR125A, MIR210, MME, MMP9, MOG, MT-ATP6, MT-ND1, MT-ND2, MT-ND3, MT-ND4, MT-ND4L, MT-ND5, MT-ND6, MT3, MTHFR, MTPAP, MYF5, MYH1, MYH13, MYH15,
MYH2, MYH3, MYH4, MYH6, MYH7, MYH7B, MYH8, MYMK, MYMX, MYO7A, MYOC, MYRF, NAMPT, NAT2, NBAS, NDUFA5, NEFH, NEFL, NEFM, NEO1, NF1, NF2, NGF, NGFR, NKX6-2,
NOS3, NPHP1, NPHP4, NR2F1, NTRK1, NTRK2, OGG1, OPA1, OPA3, OPTN, PARL, PAWR, PAX6, PDGFB, PECAM1, PHOX2A, PIEZO1, PIEZO2, PIK3CD, PLAU, POLG, POLG2, PPIA, PRICKLE3, PRKACA,
PRKACB, PRPS1, PRPS1L1, PRPSAP1, PRPSAP2, PTPN5, RAB18, RAB3GAP1, RAB3GAP2, RBMX, RDH12, RET, RHOA, RNASEH1, ROBO1, RPGRIP1, RPGRIP1L, RPL24, RRM1, RRM2B, RTN4IP1, RYR1, S100B, SACS, SALL4,
SDCCAG8, SDHA, SEC31A, SEC31B, SERPINF1, SLC1A1, SLC1A3, SLC25A31, SLC25A4, SLC25A5, SLC25A6, SLC38A8, SLC44A1, SLC5A7, SLC9A6, SMAD1, SMAD2, SMAD3, SMAD4, SMAD7, SMAD9, SMARCB1, SNF8, SNW1, SOD1,
SOD2, SSBP1, TARDBP, TBC1D20, TBCE, TFAM, TGFBI, TIMM13, TIMM8A, TIMM8B, TK2, TLR2, TLR4, TMEM126A, TMEM218, TMEM67, TNF, TNFRSF1A, TOP3A, TP53, TRADD, TUBA4A, TUBB, TUBB1, TUBB2A,
TUBB2B, TUBB3, TUBB4A, TUBB4B, TUBB6, TUBB8, TUBB8B, TWNK, TXNRD1, VAMP1, VEGFA, WDR19, WFS1, YBX3, YME1L1, ZC4H2, ZNHIT3

Disease: cranial nerve disease
A neuropathy that is located in one of the twelve cranial nerves.
Identifier: DOID:5656
Synonyms: cranial nerve diseases; cranial nerve disorder; cranial nerve disorders; Cranial Neuropathies; Cranial Neuropathy; disorder of cranial nerve
Parent terms: is a neuropathy
Child terms with annotated genes: Vagus nerve disease (2); vestibulocochlear nerve disease (19); ocular motility disease (76); facial nerve disease (31); optic nerve disease (179); glossopharyngeal nerve disease (23); olfactory nerve disease (1); trigeminal nerve disease (7); third cranial nerve disease (1); Cranial Nerve Neoplasms (2)
